Organism: Homo sapiens
Source: Harmonizome
Statements describing functions of genes distilled from biomedical publications

lucanthone: APEX1, CTSD
  A thioxanthen-9-one compound having a methyl substituent at the 1-position and a 2-[(diethylamino)ethyl]amino substituent at the 4-position. Formerly used for the treatment of schistosomiasis. It is a prodrug, being metabolised to hycanthone. (Chemical Entities of Biological Interest Ontology, CHEBI_51052)
prurigo: NGF, SEMA3A, TAC1, VEGFA
pabp4: PABPC1, PABPC4, PABPC5, PABPN1
mannan: COLEC11, MASP2, MBL2, TLR3
pip5k1a: PIP5K1A, SUMO2
  phosphatidylinositol-4-phosphate 5-kinase, type I, alpha.  (NCBI Entrez Gene Database, 8394)
menthol: TRPA1, TRPM8
hbs1: HBS1L, PELO
isovaleric: IVD, OR11H7
pp2app2ac: MAPT, PPP2CA
phes5: HES1, HES5
thimerosal: CASP3, ITPKC, MAPK14
  An alkylmercury compound (approximately 49% mercury by weight) used as an antiseptic and antifungal agent. (Chemical Entities of Biological Interest Ontology, CHEBI_9546)
stayed: ADCYAP1, MRE11, NBN, RAD50
baculoviral: BIRC2, BIRC3, TRAF2
pi4: EGR2, EGR3
mir144144: IFNG, TNF
pupillary: APOE, CRH, CYP4V2, LOXL1, OPN4, PRNP
operations: CRH, CRHR1, HOXC6, IL6, MET, TNNI3
serenoa: KLK3, SRD5A1
syrup: BCKDHA, BCKDHB, DBT
aprotinin: F5, PROC, SERPINE1
paec: APLN, BMPR2, CTNNB1, PPARG
autodegradation: ATM, CRYBA1, KLK12, MDM2, COP1
maize: COL1A1, CSNK2A1
acantholytic: ATP2A2, CHUK, DSP, SDC1
motilin: GAST, GHRL, MLN, MLNR
pamidronate: CSF1, LRP5
soat: SIAE, SOAT1
stereotypical: DRD4, MAOA, MAOB
shcd: EGFR, NTRK3, SHC4
mica009: HLA-B, MICA

Collection: GeneRIF Biological Term Annotations
